# EGR1 (early growth response 1)

Organism: Homo sapiens
Source: ChEA3 tissue library, adipose
Content: genes co-expressed with the factor in samples of this tissue

Co-expressed genes (300):
ZFP36, FOSB, NR4A2, EGR3, BHLHE40, HIVEP1, NR4A1, JUN, C2CD3, DUSP1, KIAA1328, ADAMTSL3, AC009060.1, IER2, RASEF, BTG2, BLOC1S6, CNKSR3, TMEM45A, ARHGAP42P4, PCDH11X, MIPOL1, TBC1D8B, PSG2, HYPK,
PGM5P2, ATP9B, ORC6, KLF4, GNG4, RPAP2, PPP1R15A, ASTN2, P2RX5-TAX1BP3, CYP3A5, ERC1, RASD1, CYP21A2, MTCO1P25, MORC4, FAM228B, FSIP2, JUNB, KPNA5, SULT1B1, SCAF4, NEDD4, FRK, FCAR, PCSK5,
LRRK1, RPS6P20, SULT2A1, PLEKHD1, CFAP54, SGSM1, HELB, FBXL18, ZNF556, PATE4, AL023875.1, NR1I3, AC110926.4, OR7D2, ORC4, ATXN3, CYSLTR1, PTGES3L, NBPF9, ZNF713, DCDC1, BCAS4, ANKRD36BP2, C2orf81, FAM241A,
C4orf36, RP5-1000K24.2, CA5A, NFKBIZ, POU2AF1, PROSER3, HAMP, TREH, ACKR2, PTCHD1, ADAM3A, HMGB1P39, SLC13A5, RP11-624J6.2, MTCYBP3, AP005901.1, PCSK7, PDE4C, UTS2B, MCF2L2, PACRGL, KCNK6, CLNK, TMEM52B, ADGRF1,
RHBG, GSG1, MYADM, ZFHX4, FTO, MTCO1P2, ZPR1, ABI2, DPY19L2P2, SLC22A11, PCDH11Y, MTND5P23, OLA1P3, MTND1P9, CREBBP, CTD-2521M24.4, DOC2A, NCMAP, SLC27A5, RP11-58E21.1, CFAP251, TMEM182, SLC35E3, AL023806.1, SCN2B,
CSRNP1, WDR72, PROM2, CDH8, RNFT2, NIBAN3, TMEM212, RP11-526A4.1, CLCN2, HRG, ELOCP33, OR4A14P, RP11-153M7.3, ZNF402P, VSIG1, REL, MAB21L3, RP11-8L18.2, GPR82, RP11-325O24.5, WFDC1, ACBD7, MTCL2, KMT2A, SRRM1P3,
NOS1, GOSR1, MTND5P29, TCF23, PRRC2C, CFAP74, KIF6, ORAI2, AL356289.1, SPACA6, ZFP42, OR6R1P, PRDM2, DCX, FOS, NOPCHAP1, UNC80, LETM2, EP300, MOBP, ZC3H12D, SH2D3A, ZC3H11D, VPS13B, C12orf76,
LINC02898, SV2C, ZNF665, SPDYE21, AGBL4, NCOA6, ZNF609, GADD45B, MROH7, SFT2D2, ZNF554, ZNF660, FAM227A, COX6B2, C4BPB, CECR2, ARID5B, WASF1P1, RP11-455G16.1, MTND5P21, UPB1, RPL21P135, ANKLE2, SPC25, AC111200.2,
FAM193A, OPHN1, ZNF793, GMEB1, OR7E94P, CACNG8, GABRB2, AP1S3, HTN3, FUT9, BPTF, CNOT4, LRAT, SPIRE2, LYPD5, CYB5R5, ATXN2, FUT6, PCDHGC4, PCDHA9, TNFRSF9, ZNF716, HHLA1, HYDIN, RP11-692E14.1,
SPEN, ATP10B, ANKLE1, SPDYE16, ABHD12B, RIMS2, HHLA2, POU5F1, CFAP92, CHRNB4, ANKRD11, USP17L23, KLF3P1, MAST1, MYT1L, PCDHB11, HTN1, RP11-153I24.5, NHSL2, RP11-274B21.1, NPAP1P3, SLC4A5, MORN3, RP11-266I3.1, SHISA9,
CEACAM22P, PHACTR4, MTND4P21, PLK3, CCDC125, LRTOMT, SLC6A20, GABRP, PRR19, IGHVII-30-43, RP11-10O17.1, ZKSCAN3, AC019097.7, HMGB1P8, OR2G1P, SPINK9, FAM221B, STK33, CYP2B6, DPYSL5, POU6F2, CLASP1, MTRFR, LDHBP1, NSRP1,
ASB3, SLC5A5, LRRTM4, KCNA7, IDO2, OPRD1, EYA3, SLC19A4P, SCGB3A2, YLPM1, CDKL5, PEX26, AC008565.1, MAS1, UGT2A1, CTC-539A10.7, GRM6, PRR20C, POM121L2, RP1L1, CATSPERG, SOD2, BPIFA3, CFAP97D1, MUCL3
